Human rhinovirus A82 2C
Homo sapiens, Enrichr library Virus-Host PPI P-HIPSTer 2020

Set type: human proteins that interact, or are predicted to interact, with a virus or viral protein
Resource: http://phipster.org/

Genes (22):
ATAD3A, ATM, BRCA1, FIGNL1, GRB2, RB1, RBL1, RBL2, SFN, SRC, STAT1, TAP2, TERF1, TERF2, TK1, VCP, YWHAB, YWHAE, YWHAG, YWHAH, YWHAQ, YWHAZ
